Post-angioplasty coronary artery restenosis
Homo sapiens, Human Phenotype Ontology gene annotations

Identifier: HP:0004761
Parent terms: is a Coronary artery atherosclerosis

Genes with this phenotype in their diseases (1):
- SERPIND1 (serpin family D member 1): heparin cofactor 2 deficiency (OMIM:612356)
